Gene set: Sleep
Species: Homo sapiens
Database: Harmonizome dataset dbGAP Gene-Trait Associations
Description: Any process in which an organism enters and maintains a periodic, readily reversible state of reduced awareness and metabolic activity. Usually accompanied by physical relaxation, the onset of sleep in humans and other mammals is marked by a change in the electrical activity of the brain. (Gene Ontology, GO_0030431)
Set type: trait
Association: gene-trait associations curated from genetic association studies
Measurement: genetic association by data aggregation from genome-wide association and other genetic association studies

Genes (35):
- ITPK1 (inositol-tetrakisphosphate 1-kinase)
- IGF1R (insulin like growth factor 1 receptor)
- NAALADL2 (N-acetylated alpha-linked acidic dipeptidase like 2)
- PDE4D (phosphodiesterase 4D)
- CD180 (CD180 molecule)
- MYRIP (myosin VIIA and Rab interacting protein)
- GRIK1 (glutamate ionotropic receptor kainate type subunit 1)
- RNF19A (ring finger protein 19A, RBR E3 ubiquitin protein ligase)
- LCORL (ligand dependent nuclear receptor corepressor like)
- AFF2 (ALF transcription elongation factor 2)
- SCN8A (sodium voltage-gated channel alpha subunit 8)
- EYA1 (EYA transcriptional coactivator and phosphatase 1)
- PRKCB (protein kinase C beta)
- RGS6 (regulator of G protein signaling 6)
- CSMD1 (CUB and Sushi multiple domains 1)
- DSCAM (DS cell adhesion molecule)
- FHIT (fragile histidine triad diadenosine triphosphatase)
- COL9A1 (collagen type IX alpha 1 chain)
- PELI2 (pellino E3 ubiquitin protein ligase family member 2)
- ANKS1B (ankyrin repeat and sterile alpha motif domain containing 1B)
- OPCML (opioid binding protein/cell adhesion molecule like)
- PTPRT (protein tyrosine phosphatase receptor type T)
- ING3 (inhibitor of growth family member 3)
- OPHN1 (oligophrenin 1)
- HABP2 (hyaluronan binding protein 2)
- EPB41 (erythrocyte membrane protein band 4.1)
- SORCS1 (sortilin related VPS10 domain containing receptor 1)
- RHBDD1 (rhomboid domain containing 1)
- VTA1 (vesicle trafficking 1)
- FOXN3 (forkhead box N3)
- GRM1 (glutamate metabotropic receptor 1)
- NCOA7 (nuclear receptor coactivator 7)
- PTGDR (prostaglandin D2 receptor)
- DLGAP1 (DLG associated protein 1)
- TRPA1 (transient receptor potential cation channel subfamily A member 1)
